# Pelvic Pain

Organism: Homo sapiens
Source: miEAA, miRWalk Diseases mature

microRNAs (1):
hsa-miR-29c-3p
